mitotic nuclear division
Saccharomyces cerevisiae S288C, Gene Ontology annotations

A mitotic cell cycle process comprising the steps by which the nucleus of a eukaryotic cell divides; the process involves condensation of chromosomal DNA into a highly compacted form. Canonically, mitosis produces two daughter nuclei whose chromosome complement is identical to that of the mother cell.

Identifier: GO:0140014
Synonyms: mitosis
Parent terms: is a nuclear division; is a mitotic cell cycle process
Child terms with annotated genes: mitotic sister chromatid segregation (67); exit from mitosis (11); mitotic nuclear membrane organization (1)
Aspect: biological process
Evidence codes: IPI physical interaction

Genes annotated directly (1):
- NIS1 (Nis1p): involved in, IPI with SHS1 PMID:11817649

Further genes annotated to more specific terms (79):
- ADY3 (Ady3p)
- APC1 (anaphase promoting complex subunit 1)
- APC2 (anaphase promoting complex subunit 2)
- ASE1 (Ase1p)
- ASK1 (Ask1p)
- BIK1 (Bik1p)
- BIR1 (survivin)
- BRN1 (condensin subunit BRN1)
- CBF2 (Cbf2p)
- CDC10 (septin CDC10)
- CDC28 (cyclin-dependent serine/threonine-protein kinase CDC28)
- CDC5 (polo kinase CDC5)
- CHM7 (phosphatidic acid-binding protein CHM7)
- CIK1 (Cik1p)
- CIN8 (kinesin motor protein CIN8)
- CSE4 (centromeric DNA-binding histone H3-like protein CSE4)
- CSM1 (Csm1p)
- DAD1 (Dad1p)
- DAD2 (Dad2p)
- DAD3 (Dad3p)
- DAD4 (Dad4p)
- DAM1 (Dam1p)
- DBF2 (serine/threonine-protein kinase DBF2)
- DBF20 (serine/threonine-protein kinase DBF20)
- DSL1 (Dsl1p)
- DUO1 (Duo1p)
- DYN1 (dynein heavy chain)
- ECO1 (Eco1p)
- ESP1 (separase)
- FIN1 (Fin1p)
- HHT1 (histone H3)
- HHT2 (histone H3)
- HSK3 (Hsk3p)
- IRC15 (Irc15p)
- KAP104 (Kap104p)
- KAR3 (Kar3p)
- KIP1 (Kip1p)
- KIP3 (tubulin-dependent ATPase KIP3)
- MAD1 (coiled-coil domain-containing protein MAD1)
- MCD1 (kleisin alpha)
- MCK1 (serine/threonine/tyrosine protein kinase MCK1)
- MIF2 (Mif2p)
- MND2 (Mnd2p)
- MOB1 (Mob1p)
- MTW1 (MIND complex subunit MTW1)
- NDC80 (kinetochore-associated Ndc80 complex subunit NDC80)
- NSL1 (MIND complex subunit NSL1)
- NUD1 (Nud1p)
- NUF2 (kinetochore-associated Ndc80 complex subunit NUF2)
- PDS1 (securin)
- PDS5 (sister chromatid cohesion factor PDS5)
- SCC2 (cohesin-loading factor complex subunit SCC2)
- SCC4 (cohesin-loading factor complex subunit SCC4)
- SGO1 (Sgo1p)
- SGS1 (ATP-dependent DNA helicase SGS1)
- SHE1 (She1p)
- SHS1 (septin SHS1)
- SKP1 (SCF ubiquitin ligase subunit SKP1)
- SMC1 (cohesin subunit SMC1)
- SMC2 (condensin subunit SMC2)
- SMC4 (condensin subunit SMC4)
- SPC105 (kinetochore-microtubule binding complex subunit SPC105)
- SPC110 (Spc110p)
- SPC19 (Spc19p)
- SPC34 (Spc34p)
- SRC1 (Src1p)
- STU1 (Stu1p)
- STU2 (Stu2p)
- SWI5 (DNA-binding transcription factor SWI5)
- TOP1 (DNA topoisomerase 1)
- TUB1 (alpha-tubulin TUB1)
- TUB2 (beta-tubulin)
- TUB3 (alpha-tubulin TUB3)
- TUB4 (gamma-tubulin)
- TVP38 (Tvp38p)
- UBC9 (E2 SUMO-conjugating protein UBC9)
- YCG1 (condensin subunit YCG1)
- YCS4 (condensin subunit YCS4)
- YHS7 (mRNP network protein YHS7)
